# abdominal obesity-metabolic syndrome

Organism: Mus musculus
Source: Alliance of Genome Resources disease annotations
Evidence codes: IEA electronic annotation; TAS traceable author statement

A syndrome that is characterized by abdominal obesity, blood lipid disorders, inflammation, insulin resistance or full-blown diabetes, and increased risk of developing cardiovascular disease.

Associated genes (12):
- Neil1 (nei endonuclease VIII-like 1 (E. coli)): implicated, TAS (Neil1<tm1Rsld>) PMID:16446448
- Gucy2c (guanylate cyclase 2c): implicated, TAS (Gucy2c<tm1Gar>) PMID:21865642
- Ppargc1a (peroxisome proliferative activated receptor, gamma, coactivator 1 alpha): marker via orthology, IEA based on Ppargc1a (Rno)
- Ddx5 (DEAD box helicase 5): implicated via orthology, IEA based on DBP2 (Sce)
- Sirt3 (sirtuin 3): implicated, TAS (Sirt3<tm1.1Fwa>) PMID:21856199
- Lep (leptin): implicated, TAS (Lep<ob>) PMID:24680679
- Ctf1 (cardiotrophin 1): implicated, TAS (Ctf1<tm1Msd>) PMID:21803294
- Slc2a9 (solute carrier family 2 (facilitated glucose transporter), member 9): implicated, TAS (Slc2a9<tm1Khm>) PMID:25100214
- Ddx17 (DEAD box helicase 17): implicated via orthology, IEA based on DBP2 (Sce)
- Pparg (peroxisome proliferator activated receptor gamma): implicated, TAS (Pparg<tm1Lja>) PMID:15716267
- Acsm3 (acyl-CoA synthetase medium-chain family member 3): implicated, TAS (Acsm3<em1Wayb>) PMID:38191811
- Prkci (protein kinase C, iota): implicated, TAS (Prkci<tm1Rfar>) PMID:17641777

Further genes annotated to more specific terms (12):
- Dyrk1b (dual-specificity tyrosine phosphorylation regulated kinase 1b)
- Fas (Fas cell surface death receptor)
- Hsd11b1 (hydroxysteroid 11-beta dehydrogenase 1)
- Lpl (lipoprotein lipase)
- Atp2a2 (ATPase, Ca++ transporting, cardiac muscle, slow twitch 2)
- Tmem18 (transmembrane protein 18)
- Bcl2 (B cell leukemia/lymphoma 2)
- Trp53inp1 (transformation related protein 53 inducible nuclear protein 1)
- Bax (BCL2-associated X protein)
- Cela2a (chymotrypsin-like elastase family, member 2A)
- Enpp1 (ectonucleotide pyrophosphatase/phosphodiesterase 1)
- Fadd (Fas associated via death domain)

Identifier: DOID:0060611
Parent terms: is a autosomal dominant disease; is a Metabolic Syndrome; is a Abdominal Obesity
Child terms with annotated genes: abdominal obesity-metabolic syndrome 3 (1); abdominal obesity-metabolic syndrome 4 (1); abdominal obesity-metabolic syndrome 1 (11)
